Organism: Homo sapiens
Source: MSigDB 2026.2.Hs, KEGG legacy pathways

Members (101):
ADCY1, ADCY2, ADCY3, ADCY4, ADCY5, ADCY6, ADCY7, ADCY8, ADCY9, ASIP, CALM1, CALM2, CALM3, CALML3, CALML5, CALML6, CAMK2A, CAMK2B, CAMK2D, CAMK2G, CREB1, CREB3, CREB3L1, CREB3L2, CREB3L3,
CREB3L4, CREBBP, CTNNB1, DCT, DVL1, DVL2, DVL3, EDN1, EDNRB, EP300, FZD1, FZD10, FZD2, FZD3, FZD4, FZD5, FZD6, FZD7, FZD8, FZD9, GNAI1, GNAI2, GNAI3, GNAO1, GNAQ,
GNAS, GSK3B, HRAS, KIT, KITLG, KRAS, LEF1, MAP2K1, MAP2K2, MAPK1, MAPK3, MC1R, MITF, NRAS, PLCB1, PLCB2, PLCB3, PLCB4, POMC, PRKACA, PRKACB, PRKACG, PRKCA, PRKCB, PRKCG,
PRKX, RAF1, TCF7, TCF7L1, TCF7L2, TYR, TYRP1, WNT1, WNT10A, WNT10B, WNT11, WNT16, WNT2, WNT2B, WNT3, WNT3A, WNT4, WNT5A, WNT5B, WNT6, WNT7A, WNT7B, WNT8A, WNT8B, WNT9A,
WNT9B

Gene set: KEGG_MELANOGENESIS
Melanogenesis. Cutaneous melanin pigment plays a critical role in camouflage, mimicry, social communication, and protection against harmful effects of solar radiation. Melanogenesis is under complex regulatory control by multiple agents. The most important positive regulator of melanogenesis is the MC1 receptor with its ligands melanocortic peptides. MC1R activates the cyclic AMP (cAMP) response-element binding protein (CREB). Increased expression of MITF and its activation by phosphorylation (P) stimulate the transcription of tyrosinase (TYR), tyrosinase-related protein 1 (TYRP1), and dopachrome tautomerase (DCT), which produce melanin. Melanin synthesis takes place within specialized intracellular organelles named melanosomes. Melanin-containing melanosomes then move from the perinuclear region to the dendrite tips and are transferred to keratinocytes by a still not well-characterized mechanism.
Exact source: hsa04916
